SPDEF (SAM pointed domain containing ETS transcription factor)
Homo sapiens, ChEA3 tissue library, cervix

Content: genes co-expressed with the factor in samples of this tissue

Co-expressed genes (300):
ESPN, GRAMD1A, PPP1R9B, AOC3, GAL3ST2, RIPOR1, ARHGEF19, CCL21, ASMTL, SERPINH1, CACNB2, RP11-274B21.3, SLC12A5, TEX14BP, OAF, FAAH, DLG4, ALKBH6, GDPD3, CPLX3, EHMT2, LMAN1L, ZNF316, DEF8, AP1B1,
SORCS2, SHANK3, RARG, AMPD2, ZNF676, TUBA8, BAHCC1, TJP3, SGCA, ADORA1, CNFN, DTX4, NOL12, ZNF710, LGI4, MMRN2, STUB1, CRAMP1, NLGN2, IQSEC2, RNF126, ZBED1, RAB3A, LZTS2, HSD11B2,
PRPF31, NECTIN2, AK1, KRT13, RP11-77K12.7, BAHD1, HOXD3, TMEM139, LMNTD2, SUN2, LY6D, IGHG4, PACSIN1, AP000347.4, ZBTB45, KCNIP2, MMP15, NPIPB1P, E2F4, LY6E, IGSF8, ZBTB46, RNF166, LIMS2, PLIN4,
BCRP2, SCNN1B, TEKT4, MDC1, PLA2G4F, ISL2, TMEM184B, HOXD9, SEMA3F, SAPCD1, PDZK1IP1, TINCR, ADAM21, LDB1, PCBP4, MC1R, RNF26, DEXI, SDR9C7, GFER, TMEM178A, HLA-C, ZNF219, KRT6C, PYY2,
NAA60, CXXC1, SPNS1, CFAP410, SYT7, L3MBTL2, THAP3, OR8T1P, RAB43, IGHEP2, VWF, ACTG1P3, KRT8P33, PPP2R2B, LYPD3, DAGLA, CBFA2T3, PAX9, RP11-949J7.8, KRT8P47, HOXB6, ZNRF1, CTD-2575K13.6, PVRIG2P, SLC39A12,
NXPH4, ATP2A1, ADAMTSL5, KLC2, LGALS3BP, CLEC3B, NUDT14, UNC45A, ZSWIM8, GRINA, ROBO4, RAB1B, FXYD1, PRR12, ABHD11, SPRR1A, EVI5L, YPEL3, SHISA5, SELENON, CTSZ, TEN1, RP5-1187M17.10, RP11-119F19.4, RP11-134G8.6,
ALG12, NRARP, KRT8P15, CACNA1G, BRINP3, BCL7C, MCOLN1, ILK, PLVAP, NRG2, CYP4F12, CSPG4, BMP8A, SYNGR2, ATP13A4, WBP2, CD101, CHIA, SOX18, ALX3, RTN4RL2, C16orf46, ATN1, NEURL1B, BHLHE22,
CLEC14A, CTD-2007N20.1, BAG3, AKAP17A, SULT1A2, KCTD14, SIX5, FGFR3, XYLT2, IGKV1-17, FLT4, IGLJ2, ZNF205, KRT4, CDK18, CTSG, ZNF593, SLC6A19, CTD-2574D22.6, CTB-33G10.1, SYMPK, KCP, HOXB3, S1PR5, SMCO4,
EEIG1, RGS6, GOLGA8F, HEY2, ENTPD2, DLX3, LTF, WFS1, KLK12, MINK1, TPSD1, OS9, FBXL19, ST6GALNAC6, MAZ, AC009336.19, PAK4, FOXO6, GJB1, ARHGAP4, RPRM, PER1, SIL1, BPIFB4, NDRG2,
MLF2, JMJD8, BSG, LEFTY1, POLDIP2, CDRT15P1, IGHJ3, SLC37A1, EPS8L2, MUC6, C1QTNF1, LSP1, CSAG4, CDIPTOSP, RP11-309L24.4, HOXD4, TLE2, RITA1, SLC37A4, HOXA6, PLCB2, ATP6V0C, EEF1DP4, ABHD16A, TSSK2,
SMTN, ADAMTS17, IGKV1-16, KCTD21, TEN1-CDK3, RP11-274B21.2, ZP3RP, IGKC, OVCA2, BET1L, DENND6B, BTG1P1, ACAA1, TESK1, RBAK-RBAKDN, DNMT3L, IGKV2-30, RHBDF2, SNCG, ESRRAP2, EMC9, ENG, CBR3, FUT3, IGKV3-7,
IGHV3-66, INPP5J, NRXN2, PCDH19, NPIPP1, BEND3P3, IGKV1-5, EDN3, TRH, GPR78, RTP1, HOXB7, SKOR1, PLPPR2, IGHV3-75, CD79B, CADM4, LGALS9, SPDYE12, KRT78, BICRA, PLXNB2, RTN4RL1, RBM38, RP11-574K11.31
